PMC8886445-Table 1.xlsx-Sheet1-Gene List For DDR Pathways DDR1
Homo sapiens, Enrichr library Rummagene kinases

Study: PMC8886445
Set type: gene sets mined from supplementary tables of open-access papers
Resource: https://rummagene.com/

Genes (201):
AEN, APEX1, APLF, APTX, ATM, ATR, ATRIP, BLM, BRCA1, BRCA2, BRIP1, CCNH, CCNO, CDK7, CENPS, CENPS-CORT, CENPX, CHEK1, CHEK2, CUL3, CUL4A, CUL5, DCLRE1C, DDB1, DDB2,
DMC1, DNTT, ELOA, ELOB, ELOC, EME1, EME2, ERCC1, ERCC2, ERCC3, ERCC4, ERCC6, ERCC8, EXO1, FAAP100, FAAP24, FAN1, FANCA, FANCC, FANCD2, FANCE, FANCF, FANCG, FANCI, FANCL,
FANCM, FEN1, GEN1, GTF2H1, GTF2H3, GTF2H4, GTF2H5, HES1, HFM1, HLTF, HMGB1, HUS1, HUS1B, LIG1, LIG3, LIG4, MBD4, MLH1, MLH3, MMS19, MNAT1, MPG, MRE11, MSH2, MSH3,
MSH4, MSH5, MSH6, MUS81, MUTYH, NBN, NEIL1, NEIL2, NEIL3, NHEJ1, NTHL1, OGG1, PALB2, PARP1, PARP2, PARP3, PARP4, PCNA, PEDS1, PEDS1-UBE2V1, PER1, PER2, PER3, PMS1, PMS2,
PNKP, POLB, POLD1, POLD2, POLD3, POLD4, POLE, POLE2, POLE3, POLE4, POLH, POLI, POLK, POLL, POLM, POLN, POLR2A, POLR2B, POLR2C, POLR2D, POLR2E, POLR2F, POLR2G, POLR2H, POLR2I,
POLR2J, POLR2J2, POLR2J3, POLR2K, POLR2L, PPP4C, PPP4R1, PPP4R2, PPP4R3A, PPP4R3B, PPP4R4, PRKDC, RAD1, RAD17, RAD18, RAD23A, RAD23B, RAD50, RAD51, RAD51B, RAD51C, RAD51D, RAD52, RAD54B, RAD54L,
RAD54L2, RAD9A, RAD9B, RBX1, RDM1, RECQL, RECQL4, RECQL5, REV1, REV3L, RFC1, RFC2, RFC3, RFC4, RFC5, RMI1, RMI2, RPA1, RPA2, RPA3, SEM1, SLX1A, SLX1B, SLX4, SMUG1,
SPO11, TDG, TDP1, TELO2, TIMELESS, TIPIN, TOP3A, TOP3B, TP53, UBE2B, UBE2N, UBE2NL, UBE2T, UBE2V2, UNG, USP1, WDR48, WRN, XPA, XPC, XRCC1, XRCC2, XRCC3, XRCC4, XRCC5,
XRCC6
